Transcription factor: DDIT3 (DNA damage inducible transcript 3)
Species: Homo sapiens
Database: ChEA3 tissue library, ovary
Content: genes co-expressed with the factor in samples of this tissue

Co-expressed genes (300):
HILPDA, RPL15P2, UTS2, LDHAP4, RPL21P2, LA16C-60G3.6, HSPA5, AC025750.7, RP11-481E4.1, AC017079.4, PMCH, ANKRD37, DEFB4A, AL590763.16, SNRPEP2, RP11-544M22.13, LDHAP1, AC104308.2, ZNF165, DEFB4B, TMEM92, SELENOK, RPL15P20, SOX4, AC097523.1,
S100A3, RAET1L, RP1-181J22.1, S100A11P1, CYSTM1, APOBEC3B, RPS16P9, RP11-85G20.1, RP11-288E14.2, TXNP3, TMEM265, RP11-367G18.2, CYMP, RP11-402P6.12, MYL12BP2, SAT1, SARNP, RP11-73B8.1, RPL5P35, DEDD, H3P12, CLDND1, MMP10, RPL21P111, RP11-111F16.2,
CXorf49, CXorf49B, RP11-553E24.1, RP3-455J7.3, RP11-49K24.6, RPL7P61, CD63, RPL21P12, RPS4XP15, RP11-561B11.1, GAPDHP28, PKIB, ANXA2P3, RP11-420H19.3, CTD-2290C23.2, RP3-393E18.1, AC013404.1, KB-1090H4.2, EXOSC8, DGUOK, SH3BGRL3, RP11-480N24.4, SKP1, AC006483.5, TMEM242,
RP11-40H20.5, AC093107.7, UBE2B, RPL34P18, EIF4EP2, OBP2A, RPL21P131, RP11-134K1.2, CHP1, REN, EEF1A1P8, IQCK, LAMTOR3, TIMM17A, BROX, RP11-378G13.2, ACTG1P19, NDUFA12, ZNF474, SAP18, RP11-793K1.1, RP11-201K10.3, EEF1A1P38, RP11-489C13.1, RPL7P47,
NOP10, DERL2, RP11-500M8.7, RP11-163G10.2, GNG5, S100A11, RP11-762I7.5, LDHAP7, SMN1, ERO1A, GAPDHP66, OSCP1, RPL21P120, S100A5, RP11-218F4.2, CCL20, RP11-615I16.1, IL23A, RP11-113C12.2, ATP6V1G1, CNIH4, RPL3P1, CXCL8, OCIAD2, HIGD1A,
H3-3B, AK6, RP11-333A23.1, NDUFA5P6, CFAP96, SNRPEP5, TMEM45B, RP11-1035H13.3, RP11-428J1.2, COMMD10, EEF1A1P20, RP11-256G5.1, ATP1B1, COX6A1, RAMAC, CFAP126, DAPP1, RAP2B, POMP, DAD1, CTA-242H14.1, TMBIM6, RP3-522P13.1, CH17-270A2.2, CTC-281F24.2,
SPCS2P1, MTHFD2P5, MRPL22, DAZAP2, ELOBP1, TNFRSF9, OSTC, IER3IP1, RPS3AP26, RPL15P4, TPI1P4, TPI1, SLC26A9, SLC25A5P1, RP11-886H22.1, RPL21P28, ARPC3P2, PLAUR, RP11-732A19.1, RBM8A, INSIG2, SBSN, SLC6A14, SPCS2, GHITM,
AC096775.2, RP11-465B22.3, OSER1, EEF1A1P28, CLIC1, AC005262.4, PEX11B, SERF2, RP11-229M1.2, RPL21P47, DAMA-236L13.20, EIF1, NGDN, LSM12, SFT2D1, RPL37P15, EIF4E, GPHA2, DYNLT1, SBDSP1, RPL7P13, RP4-765C7.2, CTC-425K20.1, HERPUD1, NME5,
RPL7P36, CTD-2583A14.1, LDHAP3, SRP19, RPL7P7, RPL21P33, RP11-439I14.1, COX7A2, HNRNPA1P42, RPL34P33, CDC42, NBDY, RPL7P8, GAPDHP72, DDX47, VPS29, HAX1, AC079250.1, RPL7P6, RPL21P11, AP000436.4, S100A13, LSM6, PMAIP1, RPL15P1,
C11orf16, GABARAPL2, COQ10B, CNOT9, RP11-16E23.4, PRR13, RPL7P51, OBP2B, ILF2, RP11-577H5.5, RPL7AP7, MYL6P5, RP11-19G24.2, ATP6V1F, ABI1, PCGF1, SERPINB1, RPL7P48, SRP14, SLC25A5P2, PSMB5, RP11-451M19.2, B3GALT1, IRF6, RPL37AP8,
RPL7P44, EEF1A1P26, LEMD1, SDCBP, DPY30, SCNM1, ARRDC3, GAPDHP23, COA3, ACP1, CIAO2B, COX7A2L, U40455.1, ARLN, TMEM258, CIMIP1, RP11-435P24.2, RPS18P12, ING3, TUBA4B, H3P44, KCNK1, RPS15AP32, RPL5P27, RPSAP52,
COPS6, AC005480.1, RP11-115A15.2, AC009945.4, LAMTOR5, MEA1, AP000797.1, CCDC167, RPL7P20, MRPL32, RPL34, RP11-118F2.2, RP5-1056L3.3, RPP21, LAMTOR2, ELOB, PPIL4, AC005094.2, EIF3I, LAMC2, EIF1B, NPM1P4, DYNLRB2, ANXA3, CALM2
